Liver Diseases, Alcoholic
Homo sapiens, miEAA, HMDD precursor

microRNAs (2):
hsa-mir-155, hsa-mir-132
